Term: brain (part 3 of 4)
Species: Rattus norvegicus
Database: TISSUES (Jensen lab), experiments channel; confidence from 1 to 5
Description: 1: The portion of the vertebrate central nervous system that constitutes the organ of thought and neural coordination, includes all the higher nervous centers receiving stimuli from the sense organs and interpreting and correlating them to formulate the motor impulses, is made up of neurons and supporting and nutritive structures, is enclosed within the skull, and is continuous with the spinal cord through the foramen magnum. Also named encephalon. 2: A nervous center in invertebrates comparable in position and function to the vertebrate brain.
Identifier: BTO:0000142
Parent terms: part of central nervous system; part of head
Child terms with annotated genes: brain stem (3199); forebrain (3525); limbic system (3386); brain ventricle (4035)
Aspect: BrendaTissueOBO
Further genes annotated only to more specific terms: 748

Genes annotated directly: confidence 0, MIT, continued:
LOC688649, Lox, Lpar5, Lpgat1l1, Lrrc3, Lrrc32, Lrrc3c, Lrrc43, Lrrc63, Lrrc66, Lrrc74b, Lsm6l1, Ltbp2, Ly6g5b, Lypd3, Lypd5, M0R3X7_RAT, M0R566_RAT, M0R5F0_RAT, M0R5T8_RAT, M0R5Z8_RAT, M0R627_RAT, M0R665_RAT, M0R6L9_RAT, M0R7Y9_RAT,
M0R8M1_RAT, M0R8S7_RAT, M0R9I5_RAT, M0RA66_RAT, M0RCN8_RAT, M0RCV2_RAT, Mafa, Mafb, Maff, Magel2, Magix, Mall, Mamstr, Map3k6, Map3k7, Map3k8, Map4k1, Mapk15, Matn4, Mboat1, Mboat4, Mc3r, Mcm3, Mcm5, Mdfi,
Megf6, Mei1, Meltf, Mfap5, Mfsd4b3, Mia, Micall2, Minpp1-ps1, Misp, Misp3, Mkrn3, Mmp23, Mmp9, Mocos, Mogat2, Morn5, Mrgprx3, Mrpl1, Msantd1, Msln, Mst1r, Mstn, Mt2-ps1, Mt4, Muc1,
Mybl2, Myc, Myh3, Myh7, Myl4, Mylk3, Myo7a, Myom3, Nags, Nanos3, Nat2, Ncaph, Ncf4, Ndc80, Ndufb11b, Ndufb4l4, Nectin4, Neil2, Nek2, Nes, Neurog2, Nfatc2, Nfatc4, Nfkbid, Nhej1,
Nhlh1, Niban3, Nkpd1, Nkx1-2, Nkx3-1, Nkx6-1, Nlrc4, Nox3, Npb, Npbwr1, Npffr1, Npsr1, Nrap, Nrm, Ntrk1, Ntsr1, Nudt17, Nxnl1, Nxnl2, Oacyl, Oas1a, Ocm, Odad1, Odad3, Odad4,
Olfm4, Onecut1, Oosp1, Optc, Or2b11, Or2v1, Or6f2, Osgin1, Otp, Oxtr, P2rx2, P2rx3, P2ry4, Pabpc4-ps1, Pate2, Pax2, Pax5, Pax7, Pcdh12, Pde4c, Pde6h, Pdzph1, Pex19, Pex5, Pfn3,
Pgf, Pgk1l1, Pglyrp1, Pgr15l, Phf19, Pik3r5, Pik3r6, Pipox, Pirt, Pitx2, Pitx3, Pkmyt1, Pkp1, Pla2g2a, Pla2g2d, Plac8l1, Plagl1, Plau, Plaur, Plcxd1, Plekha4, Plekhg2, Plekhg6, Plin4, Plk1,
Pm20d1, Pmfbp1, Pmp2, Pole3-ps3, Pomp, Popdc3, Pou2af2, Pou2af3, Pou4f2, Pou4f3, Pou5f1, Pparg, Ppl, Ppp1r13l, Ppp1r1c, Ppp2ca, Prdm16, Prdm6, Prdm9, Prg2, Prickle3, Prl, Prob1, Procr, Prok2,
Prr15, Prr20e, Prr22, Prrg2, Prss22, Prss36, Prss50, Prtn3, Prx, Psd4, Psmb11, Ptger2, Ptges, Ptgis, Ptprv, Pttg1, Ptx3, Qrfpr, Qrfprl, Rab38, Rapsn, Rasal3, Rasgrp4, Rasl10b, Rbm20,
Rbpjl2, Rbpms2, rCG_34378, Recql4, Ren, Rgs13, Rhbdf2, Rhbdl2, Rin3, Ripk3, Ripk4, Ripor3, Ripply3, Rlim, Rn50_13_0801.2, Rn50_13_0899.1, Rn50_7_1164.1, Rn50_X_0667.2, Rn50_X_0713.4, Rn50_X_0713.5, Rn50_X_0744.2, Rn50_X_1141.2, Rnase12, Rnase13, Rnf151,
Robo4, Ror1, Rpl19l1, Rpl23al1, Rpl36al1, Rplp2l3, Rps17l3, Rps27l3, Rps29-ps15, Rps8l1, Rspo4, RT1-Bb, RT1-CE1, RT1-CE3, RT1-Db1, RT1-DOb, RT1-M4, Rtl9, Rubcnl, Runx1, Runx2, Rxfp2, S100a8, Samd13, Samt2l3,
Sap25, Sapcd2, Sash3, Sbspon, Scara5, Scd3, Scml2, Scn4a, Scn5a, Scnn1a, Sdcbp2, Sdhaf1, Sds, Sec1, Sec31b, Sectm1a, Serpina11, Serpina3m, Serpine1, Sgsh, Sh2b2, Sh2d1b, Shisal2b, Shroom3, Siglec15,
Skap1, Slamf8, Slc10a6, Slc12a8, Slc16a3, Slc17a9, Slc18a1, Slc22a18, Slc22a2, Slc23a4, Slc25a21, Slc25a22, Slc25a45, Slc25a48, Slc26a7, Slc2a10, Slc2a9, Slc35g1, Slc37a2, Slc38a8, Slc39a4, Slc44a3, Slc49a3, Slc4a1, Slc4a11,
Slc52a3, Slc60a2a, Slco2a1, Smim24, Smoc2, Smpd5, Smtnl2, Smyd1, Snai1, Snai2, Snx31, Socs1, Socs3, Sox14, Sox15, Sp7, Sp9, Spag16, Spata45, Spats1, Spc25, Spetex2l1, Sphk1, Spink8, Sprr1a,
Srl, Srms, Ssc5d, Stab1, Stc2, Steap1, Sting1, Stox1, Stpg1, Stpg3, Styk1, Sult6b1, Syngr4, Synpo2l, Sypl2, T2, Tacr1, Tacstd2, Tafa3, Tbata, Tbc1d10c, Tbcb, Tbx19, Tbx2, Tbx3,
Tbx6, Tbxa2r, Tcam1, Tcea3, Tcf15, Tcf7, Tcf7l1, Tdh, Tdrd5, Tead2, Tead4, Tert, Tex26, Tex38, Tex52, Tfr2, Tgif2, Timeless, Tjp3, Tldc2, Tle6, Tlr9, Tm6sf2, Tmc8, Tmco3-2,
Tmco4, Tmco5a, Tmem106a, Tmem114, Tmem116, Tmem167b-ps1, Tmem202, Tmem220, Tmem221, Tmem235, Tmem252, Tmem273, Tmem37, Tmem61, Tmem82, Tmprss13, Tmprss9, Tnfaip8l1, Tnfrsf25, Tnfrsf26, Tnfrsf9, Tnn, Tonsl, Tpbgl, Tppp2,
Tpte2, Traf1, Traf3ip3, Traf5, Tram2, Trarg1, Treml1, Trim14, Trim55, Trim63, Trim72, Trip13, Trpv1, Trpv4, Tspear, Ttc34, Ttk, Twist1, Twist2, Ubash3a, Ube2c, Ube2u, Ubxn10, Ucn, Unc13d,
Uox, Upk1b, Upk2, Uqcc1-ps1, Urah, Ush1c, Ush1g, Ush2a, Usp43, Usp51, Vav1, Vegfd, Veph1, Vmo1, Vom1r19, Vsx2, Vwa5b1, Was, Wdfy4, Wdr77, Wdr86, Wdr93, Wfdc21, Wnt11, Wnt5b,
Wnt9b, Zap70, Zar1, Zbtb42, Zbtb7c, Zc3h12a, Zfp296, Zfp37-ps1, Zfp473, Zfp474, Zfp648, Zfp663, Zfp93, Zfp970l, Zpbp2, Zswim2

Genes annotated directly: confidence 2, BodyMap | confidence 1, MIT (2012):
Rnf115, Wwp1, Bloc1s2, Ranbp1, Capn7, Wdr82, Synj1, Rap1a, Ttc9c, Sarnp, Sumo1, Commd8, Nars1, Rpl36a, Gsta1, Nifk, Kpnb1, Tra2b, Aatk, Yipf4, Nrip3, M0RDE0_RAT, Dpy19l1, Icam5, Cd9,
Acox1, Slc25a25, Sema7a, Spock3, Qki, Tceal9, Srp19, Ca8, Sel1l, Nkain2, Hpf1, Hras, Epha4, Cox20, Dynlt3, Trim28, Thrap3, Glg1, Clock, Commd3, Olfm3, Nktr, Ano3, Rdx, Dctn4,
Mrpl28, Rabggtb, Bltp2, Nrep, Wdr13, Coro1a, Elp2, Chn2, Scfd1, St13, Tmem229a, Thyn1, Cops5, Ganab, Skic8, Zeb2, Gabra2, Clip1, Zdhhc20, Rasa3, Rnf4, Cct2, Cd63, Snx25, Acap2,
Cab39, Strap, Sat1, Mon2, Mrpl48, Rab3c, Neurod6, Dhrs7, Avl9, Jakmip1, Akap11, Dipk2a, Ndufs3, Inpp4a, Ugt8, Ppfia2, Bltp1, Ccng2, Tstd3, Kcnj3, Rnf145, Abhd17b, Stx7, Rnf146, Retreg3,
Rida, Psma1, Dmtf1, Akap9, Ss18l2, Myt1l, Arglu1, Dpp7, Ppp1r7, Ccser2, Kif21a, Spop, Acyp2, Grpel1, Klhl9, Gjc3, Mat2a, Fam131b, Polr3k, Rnf41, Snx13, Spire1, Pde4b, Myh10, 9330159F19Rikl,
LOC102546572, Klhl11, Plppr4, Ankrd10, Mrpl54, Plcxd3, Sec22b, Dctn6, Usp15, Ttc1, Polr2k, Immt, Crat, Klhl2, Psmd13, Zfp180, Phf20l1-2, Mapkap1, Mtx2, Arnt2, Zbtb11, Stxbp5l, Cryab, Tomm40, Dcaf6,
Ube2o, Mesd, Zfp445, Gda, Rpn2, Ppid, Ppp1r9a, Pnrc1, Lrrc4c, Dcun1d5, Ctnnd2, Ppp1cc, Ttc7b, Tcea1, Celf2, Ank1, Mrpl51, Fubp1, Ralyl, Hsd17b12, Scoc, Lcmt1, Idh1, Abca8a, Pura,
Fkbp4, Ndufs7, Als2, Nek7, Txnip, Sesn3, Aktip, Syt4, Aak1, Eny2, Cdk5, Lamp5, Osbpl9, Bmi1, Rock1, Fam32a, Casd1, Nr3c1-2, Mbnl2, Sra1, Ntrk3, Nr1d2, Tmcc1, Sh3gl3, Hnrnph2,
F1LNG6_RAT, Brsk2, Trub2, Tm9sf2, Atrnl1, Zfp638, Myef2, Trappc3, Ap1b1, Ndufb6, Rpl22l1, Itfg1, Hdac5, Aftph, Tesc, Cacna1e, Dtd1, Cct4, Vti1a, Smim7, Hnrnpm, Cul3, Camk4, Ube2v2, Vta1,
Ptk2, Sumo4, Ube2v1, Cmtm5, Ube2g1, Gad2, Snrpd1, Mxi1, Kif3a, Nefh, Cdk4, Mid1ip1, Kcnq2, Rab1b, Tef, Prpf8, Nit1, Tcerg1, Tiam1, Cadps2, Dixdc1, Nrbp1, Sgcb, Sirt3, Grm5,
Rab12, Cct8, Vps11, Crk, Dgkb, Usp9x, Tmod2, Rab3gap2, Pfkl, Dgki, Uqcrq, Ranbp3, Mtmr7, Paip2, Cdc42se2, Mrpl13, Chd4, Pttg1ip, Rnf167, Ip6k2, Arb2a, Rab4a, Sar1b, Hdgfl3, Pds5a,
Supt16h, Specc1, Zfyve9, Sec14l2, Lin7c, Adnp, Spp1, Tmx3, Ash1l, Smim26, Matk, Rn50_14_0846.1, Blmh, Ube2q1, Cnot1, Dzip3, Vstm2a, Eif5a2, Slc35b1, Mtfr1l, Vim, Dpcd, Dnajb11, Ramac, Cops7a,
Tmem167a, A0A096MKG0_RAT, Dlst, Phf20, Rpa1, Hnrnpdl, Lmtk2, Zbtb41, Myo9a, Glrb, Atxn7l3, Trim23, Ptpn4, Ppig, Skic3, Zfp644, Gmfb, Lgi3, Fip1l1, Trappc1, Id4, Aff4, Clk1, Rbbp7, Slc35b4,
Tspan5, Rnps1, Rprd1a, Phgdh, Stk39, Hipk3, Kiaa1191, Vps16, Vps13c, Eea1, Arpc5l, Mrps33, Strbp, Aldh6a1, C1galt1c1, Timp4, Herc2, Slc16a1, C1ql3, Fam91a1, Ift38, Mtmr6, Ttc9b, Abcc5, Eif4b,
Fam168a, Tmem183a, Akirin2, Fhl1, Cds1, Xbp1, Afdn, Efr3b, Nop10, Il6st, Arln, Ube2e2, Sbno1, Smarca4, Acot9, Slc38a2, Baiap2, Sec23a, Msantd4, Pfdn1, Phtf1, Rtraf, C10h17orf75, Zfp717, Map4k4,
Zmym2, Synpr, Zfp207, Rab3gap1, Maf1, Coq3, Pdcd10, Naa20, Serpini1, Auh, Txnl1, Zc2hc1a, Add3, Cd2bp2, Htr2c, Gabra4, Reep1, Zc3h15, Ddx50, Plpbp, Ddx1, Anks1b, Raly, Eif3el1, Plrg1,
Sacs, Ccdc32, Anapc15, Adar, Ppp1r12a, Usp46, Ralgapa1, Glrx3, Fgfr2, Rab5c, Ube2k, Rnf103, Htra1, Tcf20, Rit2, Nmnat2, Fbxw11, Zfr, Senp6, Dip2c, Adipor1, Phldb1, Rc3h2, Adipor2, Cfdp1,
Sf3b2, Cdc37l1, Cdk2ap1, Phip, Gabarapl2, Hdac3, Trir, Srsf7, Csnk1g2, Washc2c, Tspan2, Ift20, Banf1, Hsd11b1, Pitpnb, Sptb, Prickle2, Nlk, Srebf2, Ccdc88a, Pgrmc2, Slc12a2, Pdia6, Pikfyve, Sf3b5,
Mars1, Foxn2, Setx, Jkamp, Rab11fip4, Trim37, Macf1, Cdo1, Urgcp, Rit1, Schip1, Commd10, Gmpr, Pllp, Prkcz, Bloc1s1, Srsf10, Rab31, Slc25a12, Fh, Tbc1d10b, Eapp, Dcaf13, Evi5, Phpt1,
Vps8, Dpp10, Coa5, Cfl2, Igsf8, Eif3m, Pdk2, Rab15, Sdf4, Ipcef1, Pnp, Cops4, Adcyap1r1, Rgs10, Arl3, Slc30a4, Dag1, Gabrg2, Lnpk, Map4k3, Eprs1, Cnot7, Elavl1, Msmo1, Snd1,
Pkml1, Klhl5, Ostc, Ap1s2, Ptprj, D3ZQ54_RAT, Hapstr1, Pik3r1, Nrxn3, Gpam, Pnrc2, Degs1, Ntm, S1pr1, Gatm, Man1b1, Otud5, Arhgef2, Pdcd6, Tac1, Tmem41b, Psma3, Psen1, Pdia4, Stx6,
Esyt2, Plcb1, Tnpo2, Arfgap1, Nop56, Nudt4, Zc3h14, Xpot, Clic4, Adora1, Fnbp1l, Prpf4b, Gabrg1, Gphn, Vat1l, Phb1, C12h12orf76, Ctsa, Gnb5, Anxa5, Rnf130, Lancl1, Mtmr4, Eif3l, Mrps25,
Exoc4, Wac, Eif3c, Cdkl5, Fbxo11, Slc25a46, Acss2, Cyb5r4, Rnf220, Vps4b, Ccng1, Crbn, Ankmy2, Lmbrd1, Ggnbp2, Brinp1, Pacs2, Zdhhc2, Ptges3, Rab11a, Psmd7, Taok1, Dnaaf9, Btbd3, Map7d2,
Zcchc17, Cpeb4, Trappc13, Ube2i, Arhgap35, Svip, Pik3r3, Cops8, Vps4a, Aldh3a2, Btg1, Cbx5, Ube2f, Tufm, Gatad1, Ralgapb, Lpgat1, Ddost, Atox1, Tmem160, Lix1, Gak, Ca10, Dok6, Rab5if,
Zranb2, Wsb1, Ubl7, Commd1, Zer1, Icmt, Dnajb2, Evi2a, Ranbp2, Sbf1, Pdcd4, Scn4b, Snapin, Eif3b, Ube2d2, Bpgm, Pnpla8, Hspd1, Lrrc59, Trim32, Calb1, Trip12, Trank1, Fxyd6, Vcpip1,
Kif3c, Cdk5r1, Insig1, Fasn, Dnajc15, Nceh1, Cystm1, Pnisr, Denr, Kiaa0232, Zranb1, Psmd12, Gria1, Hist2h4a, Eps15, Cul4a, Psd3, Cndp2, Eif1ax, Itpa, Snrnp200, Ube2ql1, Arhgap44, Ncbp1, Abce1,
Vps26b, Sod2, Atrn, Actr10, Chmp2a, Rims1, Pdk1, Exoc5, Galnt16, Cdc123, Fbxo3, Lrrc58, Ktn1, Manbal, Cand1, Ubl3, Sdhaf4, Snx2, Itgb1, Slc4a4, Galnt11, Rasgef1a, Kcmf1, Pfdn6, Hid1,
Trappc6b, Plekha1, Pam16, Pak3, Ltap1, Crmp1, Osbp, Psmc4, Slc1a1, Dmxl1, Eml1, Tollip, Add2, Lrrc49, Zhx1, Rims2, Fbxl5, Ttll5, Tnik, Dnajc11, Dock3, Endod1, Gars1, Klhl7, Cdc42bpa,
Vps52, Sap30l, Camkk2, Sergef, Zfp483, Atp2c1, Grin2a, Spag9, Slc20a1, Usp7, Arfip2, Mfap3l, Tnpo1, Setd5, Dgkg, Med13, Spcs1, Polr2f, Wdr47, Ecpas, Lars1, Stag2, Rabgap1, Mtrex, Nudt2,
Mat2b, Sf3b1, Snx27, Vps41, Nop58, Hnrnpf, Srek1, Septin2, Cdk17, Maob, Arf4, Srp54a, Oxsr1, Ap3s1, Eif2s2, Tst, Rgs17, Tsg101, Stard10, Pcmtd1, Lrpap1, Epm2aip1, Ube3c, H2az1, Phyh,
Abcd3, Snapc5, Zfp266, Clcn3, Azin1, Grin2b, Ttc33, Clns1a, Ppp6r3, Vldlr, Rgs7bp, Pdzd8, Os9, Rbfox2, Ccdc50, Rn50_13_0829.4, Mgat3, Mkrn1, Txndc9, Eef1d, Mbnl1, Pls3, Xpo1, Esd, Vps29,
Gcdh, Mdm4, Papola, Dstn, Cd200, Cept1, Rgs2, Cog4, Syngr3, Smdt1, Ndufb5, Tmem35a, Ndfip2, Pclo, Ppp2r2d, Sin3b, Sphkap, Lancl2, Mfn1, Ubqln1, Pdpk1, Marchf7, Rnf170, Gas6, Fgfr1op2,
Tcaf1, Cd47, Pip4k2b, Nell1, Homer1, Ubr2, Pcm1, Ap3s2, Dmxl2, Tmem184c, Trappc12, Cct6a, Hagh, Sacm1l, Cnep1r1, Rnh1, Tomm70, Kat7, Slain1, Prxl2a, Paip2b, Zbtb35, Txndc16, Sf3b6, Dnajc8,
P4hb, Sec61a1, Mtus1, Spred1, Dnajb6, C5h1orf122, Lman2, Dnal1, Mtmr9, Ankrd13c, Pcdh9, Grsf1, Rbm3, Sipa1l1, S100a13, Elp3, Ctdsp2, Nr2c2, Agpat3, Etf1, Tspyl1, Ypel5, Fyttd1, Ppp2r5b, Emc4,
Adgrl3, Bri3bp, Bsdc1, Hspa4, Arfgef3, Tmed9, Timm29, Ctsl, Arih1, Memo1, Tlcd4, Gng2, Mrpl17, Exoc3, Picalm, Arhgap5, Agpat5, Ccp110, Pnma8a, Appbp2, Tspan31, Fzd3, Tmem161b, Thumpd1, Caln1,
Dnaja4, Ankrd17, Edil3, Dst, Wdr37, Selenos, Elavl4, Dpp8, Cerk, Mydgf, Lrp11, Cadm2, Arhgef12, Sprn, Sugt1, Gnal, Cisd2, Pde4dip, Smim10l1, Alg2, Oga, Usp8, Cyp51, Dnaja3, Map6d1,
Acbd6, Itsn2, Osbpl8, Map9, Nipa2, Ddhd2, Abi2, Dock9, Trim3, Ndufs4, Ptprz1, Erbb4, Dnajc3, Rnf6, Psmb6, Ube2l3, Hycc2, Ssr2, Sdhd, Chmp5, Gmps, Dzip1, Trim9, Arrdc3, Madd,
Rab28, Grm7, Ngrn, Sec13, Acsl4, Plcb4, Fbxo21, Ncoa4, Luc7l2, Ugp2, Fads2, Optn, Rab18, Eif3g, Gdap1, Dyrk1a, Rbbp4, Itsn1, Tmed7, Dhx36, Fat1, Eif6, Ykt6, Prdx3, Tppp3,
Poldip2, Atp5mk-ps2, Stk24, Stxbp6, Trio, Fnta, Plcl2, Tm7sf3, Armcx2, Srsf2, Pbx1, Cyfip1, Pcdh10, Suclg2, Birc6, Prune2, rCG_63270, Zfp597, Nfib, Tmed4, Enho, Exoc1, Wdr45b, Bmpr2, Kcna1,
Clcn4, Mmut, Gria4, Adpgk, Tmed2, Jmjd1c, Tmem127, Clk4, Lrrn3, Erp29, Calb2, Ssx2ip, Smpd1, Ubr1, Cnn3, Metrn, Psmd6, Rnf112, Ccn3, Dnajc18, Clasp2, Hap1, Ednrb, Camk2g, Dctn3,
Gps1, Nipa1, Tgoln2, Kcnq3, Rpl22, Cacybp, Zfp146, Eif3j, Tm9sf3, Ankrd40, Bace1, Frrs1l, Kcna2, Rnf141, Pigk, Acaca, Kcnma1, Snap47, Ube2j1, Adcy5, Lasp1, Usp31, Arl1, Acly, Mrpl18,
Ccnh, M0RDP8_RAT, Kndc1, Aig1, Ogt, Zfp637, Gucy1b1, Srpk2, Mettl9, Slc25a33, Hdac2, Nbr1, Wdr83os, Ifi27, Lonp2, Paqr7, Txndc15, Mrps18a, Get1, Cirbp, Ilk, Itm2a, Trappc11, Lgals1, U2af2,
Cbx1, Nsa2, Nabp2, Amigo1, Pcsk2, Drg1, Epb41l3, Etfa, Scai, Tbpl1, Tbc1d9b, Mapk9, Faf1, Cacnb4, Prkca, Mrpl27, Large1, Abhd3, Pmpcb, Neto2, Gadd45gip1, Uhmk1, Cdk14, Etv1, Asb8,
Mtmr2, Pcna, Klhdc10, Hmox2, Ube2e3, Zrsr2-ps1, Adss2, Polr2b, Sorbs2, Dnajb9, Atg12, Washc4, Megf9, Chmp7, Sec61g, Btbd1, Btbd10, Scrn1, Tbc1d9, Tmeff1, Prpf40a, Srsf1, Baz1b, Setd7, Eml5,
Zcchc7, Dkk3, Impa1, Elovl4, Gpr22, Acp1, Pcnp, Borcs7, Ddrgk1, Hexb, Atg4c, Lamp2, Pbrm1, Ncam2, Alg11, Fam216a, Cend1, Timm13, Ttll7, Bnip3l, Arl14ep, Nucks1, Enpp2, Ssrp1, Ssr3,
Shoc2, Bzw1, Mageh1, Rer1, Dlg3, Nrdc, Fstl5, Atf7ip, Limch1, Ube2s, Fam171b, Itgav, Otud6b, Pcdh7, Nlgn1, Pals2, Trappc2l, Dzank1, Erh, Snx6, Fut9, Lsm4, Camkk1, Tfrc, Snx4,
Cibar1, Hars1, Slc3a2, Armcx3, Gtf3c1, Ablim2, Pdp1, Copg2, C8h11orf87, Hecw1, Nmt2, Elp1, Ogdh, Yipf6, Dcaf11, Fabp7, Anp32e, Arhgap21, Soga3, Slc17a6, Elavl3, Fut8, P4ha1, Slc8a1, Txn2,
Akt1, Ipo11, Marcks, Gfod1, Sfr1, Snx5, Nipsnap2, Cdh18, Cnot8, Ndufs1, Manf, Sumo3, Arl5a, Pum2, Lin7b, Scn2a, Abhd2, Atf2, Gcsh, Ap3m2, Fto, Tmem176b, Ankh, Slc4a10, Zfand5,
Smarca2, Klhdc2, Ipo5, Eif2ak1, Nudt21, Wls, Relch, Ergic2, Ctnnd1, Fam234b, Rplp2l2, Bag6, Rbis, Shf, Hpcal1, Ssr1, Pdrg1, Pc, Prpsap2, Mff, Tmem38a, Rabep1, Rabl6, Txndc12, Tmem245,
Lap3, Pcmtd2, Psmd1, Fbxo22, Ro60, Kalrn, Dennd5b, St6galnac6, Pip4p2, Mob4, Ubr3, D4A4W9_RAT, Trappc2, Snx14, Hbs1l, Vmp1, Nicn1, Psma5, Galnt1, Mgll, Mcf2l, Asah1, Tsnax, Scp2, Cpd,
Emc3, Chmp2b, Tjp1, Msi2, Fcf1, Hibadh, Agfg1, Entpd4, Fxr2, Atp1b3, Cldnd1, Smc6, Apba2, Jund, Cdipt, Igfbp7, Zbtb4, Stoml2, Rap1gap, Suds3, Dync1li1, Fam169a, Cyth2, Rfk, C20h6orf89,
Ccdc47, Cnih1, Rgs7, Dstyk, Gigyf2, Vamp3, Psma2, Strn, Zyg11b, Svop, Ppp1r2, Tmem151b, Gtf2f1, Prkcsh, Vapb, Pkia, Naxe, Slc2a1, Cstpp1, Zfp148, Selenot, Ik, Ncoa1, Usp5, Ptcd3,
Galnt13, Dennd11, Smu1, Ndufa10, Hectd1, Npc2, Commd6, Ptpra, Tpr, Bbs4, Nt5c2, Tax1bp1, Maoa, Eif3a, Ddb1, Mrps7, Gpbp1, Ppm1b, Ak4, Gatd3a, Tardbp, Slc30a9, Agpat4, Glyr1, Suclg1,
Cops2, Slc9a6, Ryr2, Rps21-2, Psmb2, Chtop, Dop1a, Smyd2, Ola1, Ssb, Orc4, Serinc5, Zmat2, Ptprd, Ppm1e, Rchy1, Rpl15, Secisbp2l, Ap3b2, Emc7, Ei24, Tpd52, Taf1d, Gabrd, Phf20l1,
Hdlbp, Gtf2i, Kcnc2, Eif4a3, Csnk2a1, Arsb, Lgi1, Arpc5, Rab11fip2, Igfbp2, Akirin1, Higd1a, Gpr162, Trim33, Rap1b, Gba1, Rgs8, Zmynd11, Atp8a1, Chd9, Dek, Klf9, Ak5, Nipsnap1, Uqcr10,
Ip6k1, Sgip1, Golm2, C1qa, Parg, Cript, Sae1, Srsf3, Ppm1a, Erlec1, Rsrc2, Lrrtm2, Sdhaf2, Trap1, Tbcd, Frmpd4, Srpra, Oxct1, Ahcyl2, Ctss, Nomo1, Elovl5, Mef2a, Clpb, Ndrg1,
Ptbp2, Gpr158, Ddx46, C1qtnf4, Timp3, Gsk3b, Fbxw2, Lmo3, Wnk1, M0R6S6_RAT, Ppp1r1b, Glrx2, Supt6h, Slc38a1, Mrpl41, Atp6v1h, Dhcr24, Phf14, Tceal8, Tmem106b, Klhl13, Plk2, Slc7a11, Bcas2, Cacna2d3,
Neo1, Fbxo9, Lgmn, Srp9, Taok2, Kpna6, Etnk1, Becn1, Kars1, Atp8b2, Lrpprc, Agtpbp1, Golph3, Coa3, Ivd, Dhx15, Commd9, Hyou1, Ndel1, Nub1, Stx12, Ufd1, Rps6kb1, Chchd1, Rps18l1,
Bud31, Taf13, Ctps1, Pde1b, Slc6a17, Trim35, Aagab, Coro1b, Rbmx, Cdyl, Tomm34, Prdx1, Gabbr2, Mapk8, Vps39, Usp54, Polr2c, Capn2, Fbxw7, Ppp2r2a, Polr2g, Usp33, Rpl7l1, Ergic3, Amd1,
Ttc5, Sh3glb1, Tacc1, Oat, Fem1b, Hif1a, Ubr5, Kctd3, Calu, Reln, Fbxo44, Psip1, Rmnd5a, Man1a2, Nedd4l, Arl4a, Arpc1a, Sugp2, Snx17, Gabrb1, Shtn1, Atl1, Cope, F1LWK7_RAT, Camsap2,
Sms, Tmed10, Cbx3, Usp47, Timm23, Akr1b1, Wasf3, Uqcc2, Serp2, Mmadhc, Senp2, Vps13a, Map3k12, St3gal4, Far1, Pias2, Cdadc1, Adk, Ttbk2, Rnf13, Tubb2a, Nsmce4a, Camk2d, Igip, Hspa9,
Hadha, Tex264, G3bp2, Spryd7, Dner, Ica1, Kdm1a, Ttc19, Serp1, Creb3, Chordc1, Cyb5a, Paqr8, Stxbp5, Zmym5, Ehbp1, Kpna4, Nxph1, Wtap, Abcf3, Mrpl3, Cnr1, Clpx, Kidins220, Grb2,
Slc25a36, Tm9sf4, Api5, Snx10, Vps50, Armc1, Scaf8, Ttc14, Pqbp1, Egln2, Psmd4, Tmem181, Klhl24, Dlg1, Amz2, Akt3, Pgbd5, Actr3b, Marchf2, LOC108351137, Usp11, Ctnna1, Ssbp2, Psd, Pggt1b,
Ilf2, Pgm2l1, Rab14, Mest, Uso1, Slc23a2, Trim2, Cacul1, Unc80, Dnpep, Grm3, Acat1, Ccny, Ddx42, U2surp, Ipo7, Lztr1, Dctn5, Yars1, Pef1, Rcn1, Bola2, Pten, Tm2d2, Phb2,
Gcc2, Anapc2, Yaf2, Agap1, Aasdhppt, Dhx30, Chp1, Arfgap2, Phf21a, Sirt5, Armh4, Ublcp1, Utp18, Nalcn, Zfand6, Emc2, Fermt2, Syt2, Gde1, Dnm3, Matr3, Scn8a, Hace1, Tomm22, Ctsf,
Smchd1, Gucy1a2, Nenf, Sybu, Rock2, Kcnip4, Pcf11, Papss1, Prpf39, Dnajc10, Limd2, Pltp, Stard7, Ap3d1, Pde10a, Adarb1, Dgkd, Nat8f3, Rb1cc1, Cnksr2, Ppp4r2, Ppp1r11, Cacna2d1, Fgf14, Gria3,
Wdr6, Ube2h, Adcy2, Adam22, Rapgef2, Hnrnpul1, Dync1i2, Ppp1r3c, Gpx1, Vamp7, F1M711_RAT, Pygb, Nf1, Pex5l, Sgta, Zfp365, Ogfrl1, Mrpl20, M0R6W5_RAT, Hspa12a, Laptm4b, Ppp6c, Atl2, Lrrc7, Arl6ip5,
Abhd17a, Apc, Wdr7, Tmem50a, Cxadr, Hmgn3, Klhl8, Setd3, Cadm1, Jak1, Smim14, Hspa4l, Sgtb, Csnk1g3, Erc2, Mtdh, Supt4h1, Golga7, Tial1, Zdhhc17, Eri3, Map4k5, Ramp1, Nxf1, Alcam,
Gabrb2, Dync1h1, Psma6, Gnl3l, Copa, C19h19orf53, Arrb1, Dlat, Cdk13, Fam120a, Sem1, Bcl2l2, Use1, Ormdl3, Slco1a2, Ddx24, Tpd52l2, Lrp1, Tpd52l1, Penk, Rad21, Bnip3, Dld, Cul1, Rap1gap2,
Pgm1, Cmtr1, Trim44, Herc3, Ppp6r2, Adgrb3, Ufsp2, Usp32, N4bp2l2, Lgalsl, Psmd8, Ndrg3, Erbin, Psmc6, Sqle, Rgs5, Cmas, Akap6, Etfb, Cby1, Rictor, Gabra5, Aldh5a1, Idi1, Smc1a,
Tceal1, Chmp1a, Cdc27, Kifbp, Setd2, Stau2, Bpnt1, Sclt1, Kif1c, Agps, Dnm1l, F1M5V3_RAT, Atad1, Eif5, Hipk1, Kcnk1, Ndufaf5, Rasa1, Apoo, Rundc3b, Clasp1, Tmem50b, Igfbp5, Rbm5, Ythdf3,
Zcchc12, Opalin, Araf, Snrpd2, Fbh1, Ube3a, Chst2, Zic1, Ndufs5, Tmem178a, Dlg2, Lpar1, Ythdc1, Idh2, Fam168b, Raf1, Ppm1k, Tmem47, Dock4, Alb, Slk, Slco1c1, Bag1, Npepps, Sypl1,
Msl1, Ufc1, Micos13, Magi2, Ech1, Ncstn, Luc7l1, Mrps21, Fnip1, Srsf6, Cadps, Fn3k, Krit1, Commd4, Btf3, Dars1, Hacd3, Taldo1, Jpt1, Pan3, Cd164, Kbtbd2, Fam13b, Hsd17b4, Tmem14c,
Mctp1, Larp4b, Cct3, Nae1, Mpc2, Supt5h, Hadhb, Ppp2r5a, Hint2, Twf1, C17h5orf24, Cul5, Sbds, Rapgef5, Sdf2, C10h5orf15, Gprasp2, Eif3i, Map2k4, Luzp2, Fndc5, Sc5d, Zfp612, Fam8a1, Grik2,
Eml2, Timm17a, Napg, Drap1, Slitrk1, Celf1, Chchd3, Chl1, Arf6, Lzts1, Crebrf, Ankrd28, Plaa, Cdc5l, Kiaa0930, Socs5, Syndig1, Pcyox1, Slc24a2, Acadsb, Caprin1, Tmem63b, Srsf11, Vma12, Prex2,
Bicd1, Khdc4, Nkiras1, Zfp68, Luc7l3, Opa1, Snrk, Slc6a9, Mark3, Dennd10, Gosr2, Lzts3, Cmpk1, Lactb2, Pank3, Micu3, Ggt7, Sri, Rpl7, Eif3d, Gng10, Slc39a10, Nono, Vopp1, Anxa6,
Syt7, Uba3, Glod4, Mapk6, Cbln1, Cnpy2, Tcea2, Pa2g4, Spcs3, Rpl39, Mib1, Arhgap32, Sucla2, Hspbp1, Zfp91, Ube2j2, Pspc1, Pdhb, Poldip3, Fry, Phf24, Clec2l, Qrich1, Zhx3, Ndufc1,
Selenok, Gpr37, Rbm17, Nsd2, Plcxd2, Cnot2, Tmx4, Apex1, Nampt, Cpsf6, Cstb, Anapc4, Ncoa7, Dcaf8, Lgr4, Nr3c1, Unc13a, Thtpa, Abhd4, Psma4, Adam23, Borcs8, Mpped1, Bap1, Lonrf2,
Abi1, Nsd1, Dnajc27, Acadvl, Syt13, Samd8, Fdft1, S100pbp, Extl2, Trpc4ap, Efr3a, Tasor, Cep19, Fabp3, Arel1, Slc6a15, Maea, Gnptg, Leprotl1, Marchf5, Marchf6, Ckap5, Itgb8, Ivns1abp, Kif5b,
Ubr4, Usf1, Septin6, Tcp1, Eif2s1, Mrpl33, Ppp4r3b, Dync1i1, Tro, Pi4kb, Appl1, Ist1, Vps35, Parp6, Smarca5, Mal2, Polr2e, Tmem33, Ube2q2, Ociad2, Son, Vps28, Rbm26, Clip2, Tp53bp1,
S100a16, Mycbp2, Tsn, Ccdc127, C17h6orf62-ps1, Strn4, Bex1, Tma7, Ctnna2, Pop4, Ak1, Nmt1

Genes annotated directly: confidence 2, BodyMap; MIT (640):
Ap2a1, Prkaca, Eif4g2, Nucb1, Prdx6, Txn1, Snhg11, Tmem59, Usp22, Scn1b, Napa, Arf5, Tmcc2, Ddx17, Abhd8, Pkig, Psmb1, Ppib, Rps17, Trmt112, Micu1, Apbb1, Arpc4, Gng3, Rps2,
Ndufb7, Gaa, Rcn2, Ubxn1, Rcan2, Hnrnpk, Mapk10, Dlgap1, Ddx3x, Disp2, Map4, Gdi2, Nap1l1, Naca, Prpf19, Dnaja2, Dusp3, Rbfox3, Septin3, Klhdc3, Cds2, Rps10, Map1lc3a, Eif1b, Hnrnpu,
LOC100359951-2, Ppp2r1a, Stk25, Nrxn1, Rpl37a-ps1, Ube2d3, Sumo2, Thra, Gnb2, Wbp2, Ptpa, Sv2a, Agt, Ppt1, Nptx1, Cpne6, Gna12, Gpr37l1, Grina, Rps18, Rpl17-2, Sec11c, Cisd1, Fam162a, Eid1,
Sh3bgrl, Atp5if1, Arpp21, Rps24, Dynlrb1, Prdx5, Ociad1, Rpl11, Rap1gds1, Dgkz, Dlg4, Rad23b, Ppp2r5c, Atp6v0c, Mapk8ip3, Rasgrf1, Qdpr, Sec62, Tppp, Eif3k, Atp6v1g2, Cltb, Arpc3, Gprasp1, Copg1,
Atf4, Ptprn2, Aqp4, Sirpa, Prkcb, Prkar1b, Pcbp4, Ahsa1, Mal, Tmx2, Dynll2, Cs, Pithd1, Brk1, Capzb, Gas7, Elob, Hcfc1r1, Idh3b, Ldha, Tecr, Npdc1, Acsbg1, Ap2s1, Abat,
Nfe2l1, Gstp1, Ndufb11, Rpl29, Nrbp2, Dnajc7, Clstn3, Chn1, Dpp6, Nisch, Myl12b, Hint1, Omg, Nptn, Ndufa5, Pgrmc1, Swi5, Ankrd46, Atp6v0a1, Nap1l4, Cox7a2l, Lamtor2, Actr1a, Ly6h, Fkbp2,
Rps13, Rtn4, Ppp1ca, Laptm4a, Nat8l, Stmn2, Fam107a, Pam, Reep5, Rpl32, Rbfox1, Fgf13, Arpc2, Pcmt1, Csrp1, Mgrn1, Sars1, Hpca, Ptp4a2, Cbx6, Hsbp1, Grk2, Sh3glb2, Pkp4, Cyc1,
Gnas-2, Nrsn1, Nsmf, Tbca, Acot7, Actr2, Map1lc3b, Dbi, Npm1, Rpl30, Ftl1, Hba-a2, Ndufc2, Syngr1, Pdxp, Resp18, Nnat, Ahcyl1, Ndufv1, Mink1, Atp5pf, Enc1, Atp6v0e2, Pink1, Psmb5,
Tomm6, Olfm1, Smarcc2, Uqcrc1, Rps16, Ppme1, Phyhipl, Nedd8, Rps15a, Atp5mc2, Ndufv2, Fads1, Actr1b, Shisa4, Atp5pd, Kifap3, Vapa, Mapt, Ckmt1, Flywch1, Cldn11, Oaz2, Anapc5, Arl8a, Isca1,
Atp6ap2, Plpp3, Ndufa2, Fbxl16, Tspyl4, Atp1a3, Nrn1, Nptxr, Pdia3, Atp6v1a, Sh3gl2, Rab10, Prepl, Ddt, Syn2, Ids, Trak2, Mog, Evl, Ca11, Stip1, Gprc5b, Tubb4b, Ndufa6, Zbtb18,
Clstn1, Sfxn5, Arhgdia, Mmd, Bex2, Sez6l2, Ntrk2, Itih3, Maged1, Acsl3, Ccni, Nme1, Mtpn, Mapk1, Kif1a, Hsph1, Rpl13, Apod, Prkce, Atp6v1f, Rnf187, Eif3f, Bex3, Vamp1, Ca2,
Abca2, Cd59b, Ost4, Aars1, Ndufs2, Gad1, Opcml, Tprg1l, Gja1, Scarb2, Ngef, Nsf, Arl6ip1, Ap2a2, Vxn, Pitpnm1, Cops9, Gnao1, Jph3, Rpl26, Pip5k1c, Uba1, Rpl18a, Add1, Dazap2,
Canx, Hmgcs1, Scg2, Cck, Rheb, Rpl12, Psmb7, Ctsd, Hnrnpa1, Sdha, Guk1, Hp1bp3, Hba1, Ctbp1, Edf1, Slc8a2, Stx1a, Sdhb, Ina, Nucleolin, Nsfl1c, Ctxn1, Gabarap, Ppp3r1, Ncs1,
Ppa1, Habp4, Rab1a, Slc25a11, Ube2m, Eif4h, Taf3, Atp9a, Arhgef4, Psenen, Crip2, Ppp1cb, Cox6b1, Atcay, Ncam1, Sdhc, Bmerb1, Gsto1, Vdac2, Ndufb10, Epn1, Eef1b2, Eif1, Aco2, Klc2,
Tusc3, Cnrip1, Psat1, Cdc50a, Ptma, Dbndd2, Eif4a1, Ubl5, Chmp3, Got1, H3f3a, Efhd2, Wdr1, Psmc5, Gnaq, Rsrp1, Sult4a1, Chd3, Nrgn, Adgrb2, Ank2, Tpm1, Rps28, Uqcrfs1, Psmc2,
Actr3, Dennd5a, Asrgl1, Lrrc4b, Syt5, Hsp90b1, Ncald, Mef2c, Cdk16, Rps25, Rgs4, Atxn10, Sncb, Micos10, Spryd3, Ermn, Rab3a, Uqcrc2, Cap1, Rac1, Ypel3, Chgb, Nrcam, Rpl18, Mprip,
Scn2b, Got2, Dctn2, Tkt, Vamp2, Cx3cl1, Eef1a2, Atp6v1g1, Cplx1, Atp5mk, Slc12a5, Cyp46a1, Bcan, Pak1, Cabp1, Ndufa7, Tpm3, Psmc3, Ptk2b, Pmm1, Ndufb3, Cfap36, Psmb4, Wsb2, Mtch1,
Rpl27a, C18h18orf32, Ran, Khdrbs3, Brsk1, Rufy3, Id2, Tomm7, Serpine2, Rhoa, Cdip1, Ndn, Mea1, Slc6a1, Ptov1, M0R8A4_RAT, Sst, Tom1l2, Ilrun, Idh3a, Ptpn11, Ttyh1, Gsn, Ppp2cb, Eif5a,
Enpp5, Rasgrp1, Mlf2, Psmc1, Tmem59l, Syn1, Pfn1, Gabbr1, Elmod1, Eef1g, Rogdi, Prrt2, Hnrnpa2b1, B2m, Lsamp, 6430548M08Rikl, Hnrnpl, Rps4x-2, Abhd12, Tcf4, Rpl6, Retreg2, Cct7, Pnma8b, Glo1,
Plekhb2, Snrnp70, Nme2, Pdha1, Gabra1, Bcas1, Phactr1, Rpsa, Dbp, Usp14, Gap43, Rpl37l1, Pitpna, Peg3, Grin1, Clta, Park7, M0RBS7_RAT, Gsk3a, Rhob, Rab7a, Rtn3, Map1a, Smap2, Ndufb8,
Mpc1, Dnajc5, Pld3, Pin1, Stub1, Rps12, Stxbp1, Slc25a23, Serf2, Ptprn, Rpl5, Gnai2, Atp2b2, Ccnl2, Gstm1, Rab5b, Tmsb10, Atp6v0b, Hnrnph1, Septin5, Dclk1, Klc1, Bin1, Serbp1, Gstm2,
Hk1, Fdps, Dnaja1, Arl2bp, Cntnap1, Pde2a, Rpl31, Mdh2, Cox8a, Psmd2, Cadm3, Ndufb4, Cadm4, Ensa, C12h12orf43, Fgf12, Serinc3, Rapgef4, Tcf25, Timp2, Rab11b, Fkbp3, Cct5, Rps3a, Scg3,
Mlc1, Reep2, Adgrl1, Rpn1, Hypk, Ndufa13, Fis1, Nefm, Pea15, Map2k1, Snca, Kcnab2, Rangap1, Tspan13, Celf4, Ndufs8, Lynx1, Diras2, Wscd1, B3gat3, Dmtn, Snap91, Cap2, Tsc22d1, Ndufb2,
Stx1b, Ssu72, Caly, H3f3b, Septin8, Hpcal4, Fbxo2, Negr1, Septin4, Ppp2r2b, Rps5, Dtx3, Pfdn5, Ndufa11, Ap1s1, Ndufa8, Agap2, Mgst3, Rundc3a, Saraf, Rph3a, Rpl36al-2, Prkacb, Tubb2b, Mfge8,
Acsl6, Actg1, Cdc42, Tmem130, Sort1, Atp5mc1, Mag, Rpl27, Ddx39b, Puf60, Cspg5, Snurf-ps2, Cox5a, Dctn1, Clptm1, Tmem132a, Rab6b, Otub1, Hdac11, Vcp, Rpl34, Mobp, Rps15, Mllt11, Dnm1,
Rpl9, Spock1, Ptprs, Dync1li2, Eno1, Rabac1, Csnk2b, Pfkp, Mmd2, Cox17, Necap1, Sirt2, Iscu, Pja1, Atp6v1c1

Genes annotated directly: confidence 0, BodyMap | confidence 1, MIT (719):
Prss12, Nfil3, Afmid, M0R9R6_RAT, Chadl, Adgra2, Hunk, Angel1, Nhsl3, Dbx2, Ccdc120, Acy3, Pofut3, F8, Lrfn2, Saysd1, Nagpa, Sox9, Hps1, LOC691918-2, Rras, Adra2a, H1f10, Srxn1, Slc25a29,
Gjc1, Pdgfc, Acot8, Slc28a2, Slc27a3, Cdca4, Ccna1, Xaf1, Creb5, Plk3, Prdm8, Ark2c, Bak1, Ppp1r18, Impa2, Eln, Tipinl1, Radil, Gmfg, Pex11a, Mpv17l, Mfng, Agbl5, Slc16a14, Sult2b1,
Mnt, Slc29a3, Rab7b, Tnrc18, Sh3yl1, Ulk3, Smoc1, Dnph1, Loxl1, Zscan25, Tmem86a, Efna5, Ptk7, Pgap6, Usb1, Dctd, Alg8, Lrrc8c, Tmie, Frmpd1, Shroom1, Notch3, Arhgap27, Mlxip, Ppard,
Slc22a5, Slc27a2, Pprc1, Klf2, Olfml3, Rasip1, Btbd19, Katnip, Ankrd35, Nop2, Coxfa4l2, Rtn4rl2, Psme1, Bcor, Ankrd54, Pak4, Ngb, Rnf43, Degs2, Card19, Anks6, Apba3, Polr3gl, Prr5l, Slc26a11,
Fam222a, F7ETL6_RAT, Sema5b, Tmem200a, Bean1, Slc29a4, Pkdcc, Otof, Etnk2, Tnfaip8l3, Ttc7a, Islr, Cep41, Nppa, Pxdc1, Bcl9, Rspo3, Sspn, Ramp2, Epha8, Rps19l4, Ier3, Zfp143, Slc38a12, Pmel,
Xylb, Gpx7, Tmem53, Afap1l1, Chst8, Carmil2, Bid, Csrnp1, Pdlim1, Smco4, Dennd3, Heyl, C1qtnf2, Mettl1, Dot1l, Ccdc34, Mrc2, Pianp, Gemin7, Rftn1, Sema3b, Tlcd3b, Npr1, Sox12, Mavs,
Fam43b, Stard8, Cox6b2, Abcc9, Mpg, M0R932_RAT, Gtpbp3, Garem2, Rrp1b, Kdm6b, Aph1b, Auts2, Nfkbie, Pdzd7, Tinagl1, Rbks, Calhm2, Pgap3, Fam89a, Rgma, Apold1, Nxph4, F1LPU0_RAT, Tmem63a, Kcnk3,
Fam222b, Ifrd2, Sox13, Tnfrsf1a, C13h1orf74, Il4r, Hs3st2, Cyp4f6, Gng8, Vasn, Il6r, Micall1, Aldh3b3, Wasf2, Neu2, Mphosph8, Lrfn1, Ltbp4, Zfp362, RT1-A2, Mbd6, Kmt5c, Pnpla7, Taf9, Dffb,
Fam114a1, Alk, Slc16a2, Prss53, Pcdhgb7, Shisa6, Kcns1, Fxyd3, Gpr12, Foxo6, Gxylt1, Nudt16l1, Rnpepl1, Mical1, Pcdhb7, F1M6C2_RAT, Bin2, Slc35d1, Nkiras2, Fbxl21, Hcn3, Relt, Ntn1, Wnt9a, Wipf2,
Znf865, Ptrh1, Flnc, Hivep3, Kcnk12, Cercam, Spef1, D4A6V3_RAT, Kcnh4, Emx2, Olr59, Mdc1, Atf7, Cad, Arhgap22, Trim45, Hcn4, Fam131c, Bcl2, Zbtb48, Lrp10, Zfp358, Sdsl, Alkbh4, Yjefn3,
Zfp64, Tph2, Trim47, Nectin2, Icam2, Spmip6, Cyth4, Bace2, Zcchc10, C10h17orf100, Ctdspl, C3h9orf50, Nphp4, Mdga1, Zfp580, Crocc, Reep6, Arv1, Pcgf2, Sdk2, Thoc6, Cd44, Cdc25a, Kirrel1, Whamm,
Etv4, Glis2, Pi16, Vps25, Col11a1, Polr1g, Pced1b, Ap5b1, Leng9, Slc39a12, Htra3, Fgd3, Cchcr1, Kctd18, Zfp853, Chrna5, Rdh16, Lrrc20, Nanos1, Tgfb3, Smpdl3b, Lrch4, Zbtb12, Ecm1, Dnaaf5,
Ebf4, C1qtnf1, Scaf4, Syde2, Plvap, Crlf2, Zfp691, Invs, Smg8, Hspb1, Cyb5r2, Gpatch3, Higd1b, Taf1c, Sts, Mansc1, Abcc4, Cyp4v3, Col27a1, Grifin, Aadat, Arhgef19, Spry4, Pbx4, Cpxm1,
Srgap1, Htr3a, Cdh24, LOC100125377, Ifitm1, Fam227a, Nr2e1, Nthl1, Egfl6, Cited1, Pdha1l1, Proser1, Gnb1l, Pml, Sf3a2, Pla2g4e, Tgfb1i1, Marchf4, Adgrv1, Glt8d2, Fbxl17l1, Slc9a4, Ikzf5, Lhx9, Chaf1a,
Cand2, Trib1, C7h22orf23, Mreg, Vsig10l, Nhlrc1, Cplx3, Prr18, Szt2, Lrp5, Epop, Serinc2, Copz2, Actmap, Lypd6b, Fpgs, Tp53i13, Slco3a1, Eva1b, Shox2, Atxn7l2, C10h16orf90, Pear1, Coa7, Efna2,
Gpr68, Nudt7, Rcsd1, Bcorl1, Tfeb, Zfp593, Insc, Zbed3, Ulk4, C20h6orf136, Adrb1, Nkx2-2, Psrc1, Sipa1, Npas4, Armc7, Eva1a, Bicra, Erg, Rarg, Thsd1, Klhl29, Tmem255b, Rell2, Dipk1c,
Vav2, Sema6c, Ptpru, Dhx37, Fbxl6, Suv39h1, Cebpd, Zfp347, Chst12, Iglon5, Htatip2, Proser3, Dhx34, Trerf1, Fhdc1, Isg20l2, Wif1, D3ZX87_RAT, Cryga, Arrdc2, Lmf2, Pcolce, Spint1, Sec24d, Tmem108,
Slc10a4, Vangl2, Zfhx2, Kcnd1, Blnk, Mypop, Nt5c, Tmem121b, Sgca, Oxsm, Zmat5, Prr5, C4h2orf81, Camsap3, Hsf4, Rbm19, Efs, Fezf2, Mmab, Traf4, Hspa12b, Nalf2, Alkbh2, Fibin, Fxyd5,
Shkbp1, Aard, Set, Tnfrsf11a, Lrfn3, Klf5, Fkbp10, Nfya, Nrarp, Fzd9, Prima1, Steap3, C2, Col5a1, Fam53a, Moap1, Klf4, Ca3, Nr4a3, Prkd2, Sesn2, Tmem138, Ephb3, Vgf, Mrm1,
Tp53, Plekhn1, Adgre5, D3ZJD3_RAT, C11h21orf91, Abo, Elfn1, Entrep3, Plcd3, Kif17, Tcf7l2, Fam110a, Gdpd2, Pnlip, Dleu7, Rbm38, Syde1, Cbfa2t3, Qtrt1, Rara, Osbpl3, Rsph10b, Emp3, Wdr31, Alpl,
Ier5l, Arg1, L3mbtl1, Fzd4, Mrm2, Entpd2, A0A096MK99_RAT, Foxp4, Ccer2, Synm, Siva1, Snx22, Zscan22, Wiz, Gpr83, D4A4D8_RAT, Mettl21a, Creb3l2, Atp13a4, Prkd1, RT1-Ba, Tmem270, Otulinl, Rell1, Amigo2
